Relations of Homo sapiens ZNF451 in curated interaction databases, through Pathway Commons

ZNF451 interacts with APOD (BioGRID) [PMID 33961781]; APOE (IntAct) [PMID 31413325]; AR (BioGRID) [PMID 18656483]; BATF3 (IntAct/BioGRID) [PMID 28514442, 33961781]; BIN1 (IntAct) [PMID 31413325]; BRD4 (BioGRID) [PMID 32416067]; CALCOCO2 (IntAct/BioGRID) [PMID 16189514]; CALM1 (BioGRID) [PMID 33961781]; CALM2 (BioGRID) [PMID 33961781]; CALM3 (BioGRID) [PMID 33961781]; CBS (IntAct) [PMID 35914814]; CBX3 (BioGRID) [PMID 34079125]; CDC5L (IntAct/BioGRID) [PMID 17043677, 31413325]; CDCA4 (IntAct/BioGRID) [PMID 21516116]; CENPA (BioGRID) [PMID 34079125]; CLU (BioGRID) [PMID 33961781]; COP1 (BioGRID) [PMID 37689310]; CPTP (IntAct/BioGRID) [PMID 21988832]; CREB1 (IntAct/BioGRID) [PMID 20936779]; CREBBP (BioGRID) [PMID 28680062]; CUL3 (BioGRID) [PMID 35563538]; DHX8 (BioGRID) [PMID 34079125]; DNAJB1 (BioGRID) [PMID 33957083]; EIF4A3 (BioGRID) [PMID 29395067]; FAM118A (IntAct/BioGRID) [PMID 21516116].
ZNF451 interacts with FMR1 (IntAct) [PMID 31413325]; FXR2 (IntAct/BioGRID) [PMID 16189514]; H3-3A (BioGRID) [PMID 36089195]; H3-3B (BioGRID) [PMID 36089195]; HDLBP (BioGRID) [PMID 36244648]; HERC2 (BioGRID) [PMID 33961781]; HNF4A (BIND/IntAct/BioGRID) [PMID 14988562, 35140242]; HTT (IntAct/BioGRID) [PMID 23275563]; JMJD6 (IntAct/BioGRID) [PMID 23455924]; KDM1A (IntAct/BioGRID) [PMID 23455924]; KHDRBS1 (IntAct) [PMID 31413325]; KIF23 (BioGRID) [PMID 31586073]; KLHL40 (BioGRID) [PMID 32296183]; LZTR1 (IntAct/BioGRID) [PMID 20211142]; MCM4 (IntAct/DIP) [PMID 26524493]; MID2 (BioGRID) [PMID 32296183]; MUCL1 (BioGRID) [PMID 33961781]; MYC (BioGRID) [PMID 30415952]; NEURL4 (IntAct/BioGRID) [PMID 29426014, 33961781]; NHLRC2 (BioGRID) [PMID 31594818]; NUP50 (BioGRID) [PMID 34079125]; OPLAH (BioGRID) [PMID 32296183]; PALS1 (BioGRID) [PMID 23718855]; PARP1 (BioGRID) [PMID 34079125]; PCBD1 (IntAct/BioGRID) [PMID 20211142].
ZNF451 interacts with PIAS1 (BioGRID) [PMID 18656483]; PIAS2 (BioGRID) [PMID 18656483]; PIK3R3 (IntAct/BioGRID) [PMID 25814554]; PLEC (IntAct/BioGRID) [PMID 30021884]; PML (BioGRID) [PMID 27343429]; PRMT1 (IntAct/BioGRID) [PMID 23455924]; PRMT8 (IntAct/BioGRID) [PMID 23455924]; PRNP (BioGRID) [PMID 36543142]; PRPF40A (BIND/IntAct/BioGRID) [PMID 15231748]; PTGES3 (BioGRID) [PMID 33961781]; RAF1 (BioGRID) [PMID 36244648]; RAP1GDS1 (IntAct/BioGRID) [PMID 16189514]; RNF4 (BioGRID) [PMID 29180619]; RNF40 (IntAct/BioGRID) [PMID 16189514]; S100B (BioGRID) [PMID 33961781]; SENP3 (BioGRID) [PMID 33961781]; SIMC1 (IntAct) [PMID 36373674]; SLX4 (BioGRID) [PMID 37071664]; SNIP1 (BIND/IntAct) [PMID 15231748]; SNRNP40 (BioGRID) [PMID 37689310]; SUMO1 (BioGRID) [PMID 18656483]; SUMO2 (BioGRID) [PMID 19394292]; SUMO3 (IntAct) [PMID 35914814]; SUV39H1 (IntAct/BioGRID) [PMID 23455924]; TOP2A (BioGRID) [PMID 33961781, 35271311].
ZNF451 interacts with TOP2B (BioGRID) [PMID 33961781]; TP53 (BioGRID) [PMID 32807901, 34795231]; TP53BP1 (IntAct/BioGRID) [PMID 29656893]; TRIM67 (BioGRID) [PMID 36215168]; UBC (BioGRID) [PMID 18656483, 28190767]; UBE2I (IntAct/DIP/BioGRID) [PMID 16189514, 18656483, 20936779, 21516116, 26524493, 31515488]; VIRMA (BioGRID) [PMID 29507755]; ZBED1 (BioGRID) [PMID 27068747]; ZMYM2 (BioGRID) [PMID 32891193]; ZNF467 (BioGRID) [PMID 32296183].